# ketone body catabolic process

Organism: Homo sapiens
Source: Harmonizome dataset GO Biological Process Annotations 2015
Set type: biological process

The chemical reactions and pathways resulting in the breakdown of ketone bodies, any one of the three substances: acetoacetate, D-3-hydroxybutyrate (beta-hydroxybutyrate) or acetone. Ketone bodies can be used as an energy source as an alternative to glucose. Utilization of ketone bodies in peripheral tissues involves conversion of acetoacetate to acetoacetyl-CoA, which is then converted to two molecules of acetyl-CoA. (Gene Ontology, GO_0046952)

Genes (4):
ACAT1, BDH1, OXCT1, OXCT2

Link: http://amigo.geneontology.org/amigo/term/GO:0046952
